microRNA set: Celsr3
Species: Mus musculus
Database: miEAA, miRTarBase mature

microRNAs (4):
mmu-miR-34b-5p, mmu-miR-136-5p, mmu-miR-30a-5p, mmu-miR-30c-5p
